Organism: Homo sapiens
Source: Harmonizome dataset COMPARTMENTS Curated Protein Localization Evidence Scores
Set type: cellular component
Association: protein-cellular component associations by integrating evidence from manual literature curation
Measurement: association by literature curation

Genes (8):
DYNC2LI1 PKD2 PKD1 PAFAH1B1 IFT88 IFT46 DYNC2H1 GLI2

Set: motile primary cilium
A primary cilium which may contain a variable array of axonemal microtubules and also contains molecular motors. Motile primary cilia display a distinct twirling motion that directs fluid flow asymmetrically across the cellular surface to affect asymmetric body plan organization. (Gene Ontology, GO_0031512)
